ATPase activity, coupled to transmembrane movement of ions, phosphorylative mechanism (GO:0015662)
Caenorhabditis elegans, WormEnrichr library Coexpression Predicted GO Molecular Function 2018

Set type: genes predicted for the term from their co-expression with genes already linked to it

Genes (160):
unc-82, twk-8, B0303.11, gcp-2.1, asb-2, abt-4, dapk-1, abts-3, eelo-2, ace-2, aco-2, pgp-12, gap-1, nhl-1, uso-1, egl-15, Y16B4A.2, C04E12.4, mop-25.1, mxl-3, eef-1A.2, C14H10.3, abt-2, bar-1, pan-1,
bcat-1, mct-3, exc-15, plc-1, haf-9, nhx-2, best-14, camt-1, ipgm-1, unc-103, kcc-1, alh-3, cept-1, klp-4, dhcr-24, vha-6, pde-6, gck-3, hif-1, tax-6, elo-3, vha-16, aldo-1, fard-1, pezo-1,
itr-1, gldc-1, pcp-1, F22E12.1, saeg-1, ketn-1, F56F10.1, pept-3, sqd-1, C18B2.5, vha-12, myrf-1, pcp-3, csq-1, pgp-10, unc-54, glt-1, unc-53, bli-3, tbc-14, tat-2, AC3.5, myo-3, K02F3.2, nkb-3,
kin-2, unc-89, mgl-2, hda-4, vab-10, unc-13, daf-12, mca-3, nuo-5, unc-9, nkb-1, alh-6, lgc-50, slc-36.2, nhr-85, haf-4, trak-1, vha-5, pcp-2, Y70G10A.3, egl-19, tub-2, unc-15, ptc-3, tom-1,
nhx-8, dlk-1, fshr-1, kcc-2, unc-68, gon-2, dnbp-1, cpna-1, inx-16, gon-1, nep-2, unc-36, ctsa-2, eat-17, pept-1, zyx-1, eat-6, prdh-1, gbb-1, kdin-1, gfm-1, vha-11, lin-14, sma-5, apy-1,
Y47G6A.5, pde-4, lrp-1, mct-4, Y32F6A.4, unc-116, unc-22, sdha-1, sma-10, eps-8, mup-2, azin-1, F21D12.3, R07E3.1, mrp-2, pitp-1, tnt-2, tmc-1, dpyd-1, gly-5, Y32F6B.1, gcst-1, got-1.2, ctsa-3.1, ZC190.4,
cpz-2, tpa-1, mrp-1, lev-11, ZC434.9, pgp-3, him-4, par-1, mbl-1, T16G12.1
